hepatocyte growth factor receptor activity (GO:0005008)
Rattus norvegicus, miEAA, GO Annotations indirect mature

microRNAs (1):
rno-miR-34a-5p
